increased skeletal muscle fiber number
Mus musculus, Mouse Genome Informatics, Mammalian Phenotype annotations of single-gene genotypes

increased number of the skeletal muscle fibers, the large multinucleated cells that make up the skeletal muscles

Identifier: MP:0009405
Parent terms: is a abnormal skeletal muscle fiber morphology

Genes whose perturbation gives this phenotype (7):
- Adamts10 (ADAM metallopeptidase with thrombospondin type 1 motif 10): Adamts10<em1Cbal>/Adamts10<em1Cbal> PMID:30060141
- Dmd (dystrophin, muscular dystrophy): Dmd<mdx>/Dmd<mdx> PMID:20304955
- Mstn (myostatin): Mstn<tm1Sjl>/Mstn<tm1Sjl> PMID:9139826; Mstn<tm2Sjl>/Mstn<tm2Sjl> PMID:18286185; Mstn<tm1Sjl>/Mstn<tm1Sjl> PMID:18286185; 1 more
- Myh3 (myosin, heavy polypeptide 3, skeletal muscle, embryonic): Myh3<tm1.2Sajm>/Myh3<tm1.2Sajm> PMID:32094117
- Ppp3cb (protein phosphatase 3, catalytic subunit, beta isoform): Ppp3cb<tm1Jmk>/Ppp3cb<tm1Jmk> PMID:12773574
- Syisl (Synpo2 intron sense-overlapping lncRNA): Syisl<em1Bzuo>/Syisl<em1Bzuo> PMID:30279181
- Tmem182 (transmembrane protein 182): Tmem182<em1Cya>/Tmem182<em1Cya> PMID:34427057
